# Bupirimate

Organism: Homo sapiens
Source: DSigDB
Evidence: PubChem bioassay activity

Targets (5):
- AHR (aryl hydrocarbon receptor): AhR Potency (uM) 2.16899 uM
- AR (androgen receptor): Ratio Potency (uM) 45.3485 uM; Potency 61.1306 uM; AR Potency (uM) 63.5221 uM
- NFE2L2 (NFE2 like bZIP transcription factor 2): Potency 27.306 uM; Ratio Potency (uM) 34.3762 uM
- NR3C1 (nuclear receptor subfamily 3 group C member 1)
- PPARG (peroxisome proliferator activated receptor gamma): Potency 43.6412 uM
